# GOCC_INSULIN_RESPONSIVE_COMPARTMENT

Organism: Mus musculus
Source: MSigDB 2026.2.Mm, GO cellular component

insulin-responsive compartment

Members (11):
Akt2, Dennd4c, Epha5, Lnpep, Lrp1, Myo5a, Rab10, Rab13, Rab4a, Rab4b, Slc2a4

Exact source: GO:0032593
